# Synaptotagmin

Organism: Homo sapiens
Source: Enrichr library InterPro Domains 2019
Set type: genes whose proteins contain a domain or belong to a family
Resource: https://www.ebi.ac.uk/interpro/

Genes (16):
SYT1, RPH3A, SYT2, DOC2B, SYT5, SYT8, SYT10, SYTL4, SYT7, SYT11, SYT3, SYT4, SYT9, DOC2A, SYT17, SYT6
